steroid biosynthetic process
Arabidopsis thaliana, Gene Ontology annotations

The chemical reactions and pathways resulting in the formation of steroids, compounds with a 1,2,cyclopentanoperhydrophenanthrene nucleus; includes de novo formation and steroid interconversion by modification.

Identifier: GO:0006694
Synonyms: steroid anabolism; steroid biosynthesis; steroid formation; steroid synthesis; steroidogenesis
Parent terms: is a steroid metabolic process; is a lipid biosynthetic process
Child terms with annotated genes: sterol biosynthetic process (32); phytosteroid biosynthetic process (25)
Aspect: biological process
Evidence codes: IEA electronic annotation; IMP mutant phenotype

Genes annotated directly (1):
- DWF1 (cell elongation protein / DWARF1 / DIMINUTO (DIM)): acts upstream of or within, IMP PMID:9761794

Genes annotated directly: involved in, IEA (10):
3BETAHSD/D1 3BETAHSD/D2 AT2G33630 AT2G43420 AT5G14700 DWF4 DWF5 SMT1 SMT2 SMT3

Further genes annotated to more specific terms (49):
CYP51G1, CB5LP, BR6OX2, CYP724A1, AT5G24155, BR6OX1, SQS1, DET2, SMO2-2, AT3G02590, CYP702A3, ROT3, ATR2, SQP1, CYP708A2, CYP90D1, CYP710A1, CYP708A1, CPI1, SQP2, HMG1, CYP702A6, SQS2, CYP702A8, SQE3,
HMG2, SMO1-1, SMO1-2, AT4G22755, LAS1, CPD, BAT1, CBR, HYD1, CYP710A4, FK, CYP710A2, CYP87A2, AT1G73340, AT3G44970, SMO2-1, SQE6, CYP702A2, BEN1, XF1, ATR1, STE1, CYP702A5, SQE2
